# autosomal recessive spinocerebellar ataxia 17

Organism: Caenorhabditis elegans
Source: Alliance of Genome Resources disease annotations
Evidence codes: IEA electronic annotation

An autosomal recessive cerebellar ataxia that has material basis in homozygous mutation in the CWF19L1 gene on chromosome 10q24.

Associated genes (1):
- cwf-19L1 (CWF19-like protein 1 homolog): implicated via orthology, IEA based on CWF19L1 (Hsa)

Identifier: DOID:0080064
Synonyms: CWF19L1-RELATED CONDITION; SCAR17
Parent terms: is a autosomal recessive cerebellar ataxia
